Set: HSC82
Species: Saccharomyces cerevisiae
Database: YeastEnrichr library PPI Hubs BioGRID 2018
Set type: interaction partners of the named gene

Genes (186):
RPN1, UBP13, BET3, TAF6, TIF6, SWE1, PPG1, RPN11, CMR1, CMP2, SBP1, PAT1, URA2, SAM50, SKP1, SSA2, VID30, SUP35, STB3, OTU1, YIG1, REV3, COA3, TAF12, RPB3,
UBP3, YPT6, HOM6, MIR1, ATP3, MCA1, NAB2, LSM1, DPH1, CYR1, SEA4, RCO1, UBR2, SPT8, ECM2, ERV14, SGT1, SSE2, TDH2, BFR1, PPT1, TAF5, HBT1, IXR1, RMD8,
HCH1, TP53, RLP7, GAL1, SGF29, UTP10, MLP2, ILV1, PRE1, CCP1, UBP10, BNI1, DSF1, UTP21, FUS3, ATG19, SEC23, STP4, SSK2, SSB1, RSC8, RPG1, TFB4, CDC73, KRE6,
HSP82, NAP1, SSZ1, HAT1, CPR7, EXP1, COG6, BCY1, NOP53, YOL029C, ERG1, COG5, CNA1, TRP3, GPA2, LAS17, ATG27, UBP8, CPR6, RPC82, BRE5, AHA1, TAF9, TRX2, FBP1,
ECM1, SCP160, COG8, PRS3, NPL6, STI1, HTZ1, BUL2, SBA1, YEF3, EGH1, ATP2, NDI1, SEC10, SSB2, MYO1, IRC20, FRT2, DPP1, KIC1, MMS22, TEF4, SPT15, IGO1, ULP1,
MSH2, AIM4, RVB1, ERV29, RAD51, CHK1, UTP20, NAF1, ERG12, COG7, BLM10, PUF3, DHH1, RPT5, ARL3, ASR1, TMA46, ESC1, STE11, MYO4, URN1, RPL16A, TOM1, CSE4, SPT7,
SGT2, RPL40A, SNA4, MRP4, PBA1, GCN5, CRM1, CDC37, VID24, DIG2, MRPL50, TPI1, CNS1, PMP1, TMA108, GLN1, HRD1, YAR009C, SWD3, TAH1, RSC3, ARO1, POL2, BUD3, UBC,
NMD5, SSA1, RVB2, RPN10, SGF73, HSC82, SAM1, NR3C1, SMT3, FAR11, HTA2
